Organism: Canis lupus familiaris
Source: Gene Ontology annotations
Aspect: biological process
Evidence codes: IBA biological aspect of ancestor; IEA electronic annotation

Genes annotated directly (1):
- PSMC3IP (PSMC3 interacting protein): involved in, IBA; IEA

GO term: meiotic strand invasion involved in reciprocal meiotic recombination
The cell cycle process in which double strand breaks are formed and repaired through a double Holliday junction intermediate resulting in meiotic recombination. Meiotic recombination is the cell cycle process in which double strand breaks are formed and repaired through a double Holliday junction intermediate.
Identifier: GO:0010774
Parent terms: is a meiotic strand invasion; part of reciprocal meiotic recombination
